Organism: Mus musculus
Source: Gene Ontology annotations
Aspect: biological process
Evidence codes: IMP mutant phenotype

Genes annotated directly (1):
- Cd63 (CD63 antigen): involved in, IMP PMID:21962903

Further genes annotated to more specific terms (32):
- Rab32 (RAB32, member RAS oncogene family)
- Mreg (melanoregulin)
- Mlph (melanophilin)
- Sod2 (superoxide dismutase 2, mitochondrial)
- Or51e2 (olfactory receptor family 51 subfamily E member 2)
- Rab38 (RAB38, member RAS oncogene family)
- Myo5a (myosin VA)
- Adamts20 (ADAM metallopeptidase with thrombospondin type 1 motif 20)
- Bloc1s6 (biogenesis of lysosomal organelles complex-1, subunit 6, pallidin)
- Adamts9 (ADAM metallopeptidase with thrombospondin type 1 motif 9)
- Hps1 (HPS1, biogenesis of lysosomal organelles complex 3 subunit 1)
- Enpp1 (ectonucleotide pyrophosphatase/phosphodiesterase 1)
- Lrmda (leucine rich melanocyte differentiation associated)
- Bloc1s5 (biogenesis of lysosomal organelles complex-1, subunit 5, muted)
- Ankrd27 (ankyrin repeat domain 27)
- Gli3 (GLI-Kruppel family member GLI3)
- Rab27a (RAB27A, member RAS oncogene family)
- Hps4 (HPS4, biogenesis of lysosomal organelles complex 3 subunit 2)
- Sox10 (SRY (sex determining region Y)-box 10)
- Edn3 (endothelin 3)
- Ap1g1 (adaptor protein complex AP-1, gamma 1 subunit)
- Bloc1s3 (biogenesis of lysosomal organelles complex-1, subunit 3)
- Ap1m1 (adaptor-related protein complex AP-1, mu subunit 1)
- Cited1 (Cbp/p300-interacting transactivator with Glu/Asp-rich carboxy-terminal domain 1)
- Bcl2 (B cell leukemia/lymphoma 2)
- Oca2 (oculocutaneous albinism II)
- Mitf (melanogenesis associated transcription factor)
- Mef2c (myocyte enhancer factor 2C)
- Tyrp1 (tyrosinase-related protein 1)
- Kit (Kit proto-oncogene receptor tyrosine kinase)
- Ednrb (endothelin receptor type B)
- Ap3d1 (adaptor-related protein complex 3, delta 1 subunit)

GO term: pigment cell differentiation
The process in which a relatively unspecialized cell acquires the specialized features of a pigmented cell, such as a melanocyte.
Identifier: GO:0050931
Synonyms: chromatophore differentiation; pigmented cell differentiation
Parent terms: is a cell differentiation; part of developmental pigmentation
Child terms with annotated genes: melanocyte differentiation (21); pigment granule maturation (11); erythrophore differentiation (1); pigment cell development (2)
